Organism: Dictyostelium discoideum
Source: Gene Ontology annotations
Aspect: molecular function
Evidence codes: IBA biological aspect of ancestor; IDA direct assay; IEA electronic annotation

Genes annotated directly (2):
- DDB_G0287675 (hypothetical protein): enables, IEA
- racE (Rho GTPase): enables, IDA (has input rasC; has input tor) PMID:31263268

Genes annotated directly: enables, IBA (4):
DDB_G0292056 DDB_G0304683 DDB_G0285401 abiA

Further genes annotated to more specific terms (1):
gpbA

GO term: signaling adaptor activity
The binding activity of a molecule that brings together two or more molecules in a signaling pathway, permitting those molecules to function in a coordinated way. Adaptor molecules themselves do not have catalytic activity.
Identifier: GO:0035591
Synonyms: signaling protein recruiting activity; signalling adaptor activity
Parent terms: is a protein-macromolecule adaptor activity
Child terms with annotated genes: signaling receptor complex adaptor activity (1)
